# ankyloblepharon-ectodermal defects-cleft lip/palate syndrome

Organism: Homo sapiens
Source: DISEASES (Jensen lab), knowledge channel; confidence from 1 to 5

An ectodermal dysplasia that is characterized by ankyloblepharon filiforme adnatum and cleft lip and palate, and that has material basis in heterozygous mutation in the tumor protein p63 (TP63) gene on chromosome 3q27.

Genes annotated directly (1):
- TP63 (tumor protein p63): confidence 5, MedlinePlus

Identifier: DOID:0090119
Synonyms: AEC syndrome; ANKYLOBLEPHARON-ECTODERMAL DEFECTS-CLEFT LIP/PALATE; Ankyloblepharon-Ectodermal Defects-Cleft Lip and Palate Syndrome; Ankyloblepharon-Ectodermal Defects-Cleft Lip-Cleft Palate; Hay-Wells syndrome; Hay-Wells syndrome dominant form
Parent terms: is a autosomal dominant disease; is a ectodermal dysplasia; is a cleft palate; is a Eye Abnormalities; is a cleft lip
